Organism: Bos taurus
Source: Gene Ontology annotations
Aspect: biological process
Evidence codes: IEA electronic annotation; ISS sequence or structural similarity

Genes annotated directly (3):
- APEX1 (apurinic/apyrimidinic endodeoxyribonuclease 1): involved in, IEA; ISS
- APOBEC2 (apolipoprotein B mRNA editing enzyme catalytic subunit 2): involved in, ISS
- AICDA (activation induced cytidine deaminase): involved in, ISS

Genes annotated directly: involved in, IEA (4):
TET1, OGG1, APOBEC1, TET2

GO term: positive regulation of gene expression via chromosomal CpG island demethylation
An epigenetic gene regulation mechanism that positively regulates gene expression by demethylation of cytosine residues in chromosomal CpG islands. CpG islands are genomic regions that contain a high frequency of the CG dinucleotide and are often associated with the transcription start site of genes.
Identifier: GO:0044029
Synonyms: DNA hypomethylation of CpG island; hypomethylation of CpG island; positive regulation of gene expression via chromosomal CpG dinucleotide demethylation
Parent terms: is a transcription initiation-coupled chromatin remodeling
